Organism: Homo sapiens
Source: Harmonizome
Disease- or phenotype-causing gene mutations for heritable human diseases or phenotypes curated from biomedical publications

## nephrolithiasis/osteoporosis, hypophosphatemic, 2
Genes: NHERF1

## hypermanganesemia with dystonia, polycythemia, and cirrhosis
Genes: SLC30A10

## cholestasis, intrahepatic, of pregnancy, 3
Genes: ABCB4

## periventricular nodular heterotopia 5
Genes: PVNH5

## ?phosphoserine aminotransferase deficiency
A serine deficiency that has_material_basis_in deficiency of phosphoserine aminotransferase and is characterized by low concentartions of serine and flycine in plasma and cerebrospinal fluid. (Human Disease Ontology, DOID_0050723)
Genes: PSAT1

## [hyperproreninemia]
Genes: REN

## beta-ureidopropionase deficiency
Beta-ureidopropionase deficiency is a very rare pyrimidine metabolism disorder described in fewer than 10 patients to date with an extremely wide clinical picture ranging from asymptomatic cases to neurological (epilepsy, autism) and developmental disorders (urogenital, colorectal). (Orphanet Rare Disease Ontology, Orphanet_65287)
Genes: UPB1

## alopecia, androgenetic, 3
Genes: AGA3

## esophageal carcinoma
Tumors or cancer of the ESOPHAGUS. (Experimental Factor Ontology, EFO_0002916)
Genes: DCC

## c1q deficiency
Genes: C1QA, C1QB, C1QC

## kyphoscoliosis 1
Genes: KYPSC1

## schinzel-giedion midface retraction syndrome
Genes: SETBP1

## hyperornithinemia-hyperammonemia-homocitrullinemia syndrome
Genes: SLC25A15

## [sprinting performance]
Genes: ACTN3

## hmg-coa lyase deficiency
Genes: HMGCL

## joubert syndrome-3
Genes: AHI1

## holoprosencephaly 11
Genes: CDON

## {leanness, inherited}
Genes: AGRP

## du pan syndrome
An autosomal recessive disease that is characterised by severe reduction or absence of the fibula and complex brachydactyly. (Human Disease Ontology, DOID_0050790)
Genes: GDF5

## dyschromatosis symmetrica hereditaria
A pigmentation disease characterized by progressively pigmented and depigmented macules, often mixed in a reticulate pattern, concentrated on the dorsal extremities. (Human Disease Ontology, DOID_0060257)
Genes: ADAR

## retinitis pigmentosa 34
Genes: RP34

## branchiootic syndrome 2
Genes: BOS2

## albinism, oculocutaneous, type ia
Genes: TYR

## albinism, oculocutaneous, type vi
Genes: SLC24A5

## albinism, oculocutaneous, type ii
Genes: OCA2

## waardenburg syndrome/ocular albinism, digenic
Genes: MITF

## albinism, oculocutaneous, type iv
Genes: SLC45A2

## waardenburg syndrome/albinism, digenic
Genes: TYR

## albinism, brown oculocutaneous
Genes: OCA2

## {albinism, oculocutaneous, type ii, modifier of}
Genes: MC1R


Collection: OMIM Gene-Disease Associations
